TOPORS (TOP1 binding arginine/serine rich protein, E3 ubiquitin ligase)
Homo sapiens, ChEA3 tissue library, lung

Content: genes co-expressed with the factor in samples of this tissue

Co-expressed genes (300):
CCSER2, KLHL28, BLTP3B, RLF, EBLN2, PTGER4, PRDM1, GGNBP2, CYTIP, HERPUD2, PPP3CC, RORA, DUSP10, DEDD2, BTG1, GPBP1, SYTL3, CDC42SE2, SNAI3, TOMM20P2, CEP85L, P2RY10, PLCL2, RASGRP1, STK17A,
ZC3HAV1, HACL1, RHOH, LRRC8C, ABHD17B, CD96, NSMCE3, FYN, PIK3IP1, DDX24, KMT2E, SARAF, ZNF654, NRBF2, ARID4B, PNRC1, CCNH, MYNN, GNA13, NR3C1, DNAJA2, PRKCH, AL513412.1, ARL4C, RAB8B,
SLC71A1, SMAP2, MSH3, SIAH2, ZBTB2, MCUB, DNAJB1, JAK1, PPP2CA, GNG2, ITPRIPL1, MORC3, MTMR6, UBE2D3, TUT7, RNF139, DUSP2, RP11-75L1.2, KCNA3, RASSF5, FAS, TANK, TRAT1, AC125232.1, ZBTB1,
SKAP1, RP11-651P23.4, TERF2IP, GTF2B, AGTPBP1, PTPN22, TSC22D3, BMAL1, C3orf38, TMEM184C, YTHDF2, CBLB, ZNF410, G3BP2, EOMES, SELPLG, TNFRSF1B, LEPROTL1, ZNF394, ZNF281, MSL2, CRTAM, LCP1, TAP1, KDM5A,
PNPLA8, CD69, CAMK4, PBX4, ALKBH5, GYPC, TFIP11, RP11-23J18.1, KBTBD2, IL2RG, PDE4B, RSBN1, TNPO1P1, PPM1B, TRIM23, PJA1, FOXO1, ZNF644, IL12RB2, CCDC117, DEF6, CD5, PPP1R12A, PITPNC1, CHST7,
TNFSF8, BATF, PTPRC, RNF2, UBC, LCK, HBP1, KBTBD4, PIM1, PPP1R16B, PTGER2, BBX, ZFP36L2, RASSF1, CYFIP2, CD53, ZNF800, NCR3, TRBC1, IL27RA, GABPB1, CREM, NELL2, ZNF143, TAF7,
ZNF699, SMC3, CBLL1, RP11-61L23.2, ARID5A, MAT2B, PLAA, TAF3, ARHGEF3, R3HCC1L, TBX21, ORAI1, KRT18P7, SLA, LPAR2, EVI2A, CXCR4, IL21R, RUNX3, ELF1, CDC37L1, ARF6, RGS1, CTC-432M15.3, ITM2A,
THEMIS, GFI1, NFATC2, ADORA2A, CTLA4, CACYBP, GPR171, GBP2, ELMO2, ID2, FYTTD1, SH2D2A, NPM1P26, S1PR4, LY9, BCAS2P2, ARHGAP25, RHBDD2, FBXO33, STAT4, ICOS, SP140, WTAP, CD3E, ADPRM,
CXCR6, LATS1, ERP44, SUPV3L1, RBM22, SH2D1A, ASB7, RANBP6, DDX19B, TIFA, PPP2R5C, TRGV7, EXOC2, IKZF1, TMEM183A, LIME1, PRKCQ, LYSMD2, HSPA8, ZNF14, CDC14A, CNBP, PYHIN1, TAGAP, PUM1,
RP11-271C24.3, INPP5D, LAG3, RNF166, C21orf91, IKZF5, CRKL, ITGA4, SAP30, ACAP1, TRGC2, ATF2, ITPKB, CSNK1G3, ZBTB43, UHRF2, PEBP1P3, FGFR1OP2, KLHL11, APBB1IP, PTPN7, SPTY2D1, MRPL53P1, SAMTOR, PTDSS1,
RNF34, ITGB7, RETREG3, RASAL3, CIDEB, PARP8, LTN1, LPXN, ATF7IP, RP11-16E23.4, ARAP2, TRAV1-2, DENND1C, SESN1, CD6, BCLAF1, TBCC, NEDD1, FOXN2, DNAJB9, RP11-2H8.4, UBE2G1, HECA, CALHM2, TRBC2,
YME1L1, LEF1, LITAF, PRKX, APOBEC3H, CDR2, PIK3R1, SLAMF1, AC013264.1, RP11-254B13.4, CD2, SOCS1, TRAF6, ZNF317, SLC25A38, CD28, NCK1, NLRP6, PDCD1, ZNF821, NSMAF, BAK1, TAF5, BUB3, PTPN4
